ketoconazole
Homo sapiens, DSigDB

Evidence: approved drug, ChEMBL activity

Targets (15):
- NR1H4 (nuclear receptor subfamily 1 group H member 4): Potency 44668.4 nM
- CYP2C9 (cytochrome P450 family 2 subfamily C member 9): Potency 12589.3 nM; Potency 25118.9 nM; AC50 12589.2 nM
- SNCA (synuclein alpha): Potency 5173.5 nM; Potency 3162.3 nM
- EHMT2 (euchromatic histone lysine methyltransferase 2): Potency 39810.7 nM; Potency 10000.0 nM; Potency 25118.9 nM
- CYP2D6 (cytochrome P450 family 2 subfamily D member 6 (gene/pseudogene))
- VDR (vitamin D receptor): Potency 44668.4 nM
- CBX1 (chromobox 1): Potency 39810.7 nM
- CYP3A4 (cytochrome P450 family 3 subfamily A member 4): AC50 125.89 nM; Potency 125.9 nM
- MPHOSPH8 (M-phase phosphoprotein 8): Potency 39810.7 nM
- CYP1A2 (cytochrome P450 family 1 subfamily A member 2)
- HSP90AA1 (heat shock protein 90 alpha family class A member 1): AC50 435.0 nM
- CYP2C19 (cytochrome P450 family 2 subfamily C member 19): AC50 12589.2 nM; Potency 12589.3 nM
- BAZ2B (bromodomain adjacent to zinc finger domain 2B): Potency 17782.8 nM; Potency 35481.3 nM
- KDM4A (lysine demethylase 4A): Potency 25118.9 nM; Potency 35481.3 nM
- NFE2L2 (NFE2 like bZIP transcription factor 2): Potency 30637.9 nM; Potency 18356.4 nM
